# positive regulation of mitotic cytokinesis

Organism: Aspergillus nidulans FGSC A4
Source: Gene Ontology annotations
Aspect: biological process
Evidence codes: IEA electronic annotation

Any process that activates or increases the frequency, rate or extent of mitotic cytokinesis.

Genes annotated directly (1):
- cdcA (phosphoprotein phosphatase CDC14): involved in, IEA

Further genes annotated to more specific terms (4):
ANIA_08751, ANIA_07206, ANIA_06288, bimG

Identifier: GO:1903490
Synonyms: positive regulation of cytokinesis after mitosis; up regulation of cytokinesis after mitosis; up regulation of mitotic cytokinesis; up-regulation of cytokinesis after mitosis; up-regulation of mitotic cytokinesis; upregulation of cytokinesis after mitosis
Parent terms: is a positive regulation of cytokinesis; is a regulation of mitotic cytokinesis
Regulates: positively regulates mitotic cytokinesis
Child terms with annotated genes: positive regulation of mitotic cytokinetic process (5)
